# central nervous system development

Organism: Caenorhabditis elegans
Source: Gene Ontology annotations
Aspect: biological process
Evidence codes: IBA biological aspect of ancestor

The process whose specific outcome is the progression of the central nervous system over time, from its formation to the mature structure. The central nervous system is the core nervous system that serves an integrating and coordinating function. In vertebrates it consists of the brain and spinal cord. In those invertebrates with a central nervous system it typically consists of a brain, cerebral ganglia and a nerve cord.

Genes annotated directly: involved in, IBA (8):
- apl-1 (Amyloid-beta-like protein)
- ceh-100 (Homeobox domain-containing protein)
- ceh-2 (Homeobox protein ceh-2)
- ceh-5 (Homeobox protein ceh-5)
- ceh-87 (Homeobox domain-containing protein)
- ceh-99 (Homeobox domain-containing protein)
- tth-1 (Thymosin beta)
- zag-1 (Zinc finger E-box-binding homeobox protein zag-1)

Further genes annotated to more specific terms (19):
- rab-3 (Ras-related protein Rab-3)
- sem-2 (Transcription factor sem-2)
- ida-1 (Receptor-type tyrosine-protein phosphatase-like ida-1)
- aex-3 (MAP kinase-activating death domain protein)
- eyg-1 (Homeobox domain-containing protein)
- nid-1 (Nidogen)
- spas-1 (Spastin homolog)
- sox-3 (Transcription factor sox-3)
- unc-6 (Netrin unc-6)
- unc-62 (Homeobox protein unc-62)
- unc-104 (Kinesin-like protein unc-104)
- unc-5 (Netrin receptor unc-5)
- ceh-12 (Homeobox domain-containing protein;Homeobox protein ceh-12)
- unc-64 (Syntaxin-1A homolog)
- vab-3 (Paired box protein 6 homolog)
- unc-31 (Calcium-dependent secretion activator)
- git-1 (Arf-GAP domain-containing protein)
- sox-2 (HMG box domain-containing protein;Transcription factor sox-2)
- cab-1 (Protein cab-1)

Identifier: GO:0007417
Synonyms: CNS development
Parent terms: is a system development; is a animal gross anatomical part developmental process; part of nervous system development
Child terms with annotated genes: ventral cord development (10); brain development (11); spinal cord development (1); central nervous system neuron differentiation (2)
